Organism: Homo sapiens
Source: DISEASES (Jensen lab), knowledge channel; confidence from 1 to 5

Genes annotated directly: confidence 5, MedlinePlus (4):
OTX2 SOX3 SOX2 HESX1

Term: septooptic dysplasia
A syndrome characterized by the classical triad of optic nerve hypoplasia, pituitary gland hypoplasia and midline brain defects that has material basis in heterozygous, homozygous, or compound heterozygous mutation in the homeobox gene HESX1 on chromosome 3p14.
Identifier: DOID:0060857
Synonyms: De Morsier syndrome; septo-optic dysplasia; septooptic dysplasias; septo-optic dysplasia sequence; septo optic dysplasia with growth hormone deficiency; SOD
Parent terms: is a autosomal genetic disease; is a syndrome; is a Nervous System Malformations
